GO term: negative regulation of intrinsic apoptotic signaling pathway by p53 class mediator
Species: Bos taurus
Database: Gene Ontology annotations
Description: Any process that stops, prevents or reduces the frequency, rate or extent of intrinsic apoptotic signaling pathway by p53 class mediator.
Identifier: GO:1902254
Synonyms: down regulation of intrinsic apoptotic signaling pathway by p53 class mediator; down regulation of intrinsic apoptotic signaling pathway by signal transduction by p53 class mediator; down-regulation of intrinsic apoptotic signaling pathway by p53 class mediator; down-regulation of intrinsic apoptotic signaling pathway by signal transduction by p53 class mediator; downregulation of intrinsic apoptotic signaling pathway by p53 class mediator; downregulation of intrinsic apoptotic signaling pathway by signal transduction by p53 class mediator
Parent terms: is a negative regulation of signal transduction by p53 class mediator; is a regulation of intrinsic apoptotic signaling pathway by p53 class mediator; is a negative regulation of intrinsic apoptotic signaling pathway
Regulates: negatively regulates intrinsic apoptotic signaling pathway by p53 class mediator
Child terms with annotated genes: negative regulation of intrinsic apoptotic signaling pathway in response to DNA damage by p53 class mediator (7)
Aspect: biological process
Evidence codes: IEA electronic annotation

Genes annotated directly (3):
- MDM2 (MDM2 proto-oncogene): involved in, IEA
- PPEF1 (protein phosphatase with EF-hand domain 1): involved in, IEA
- KDM1A (lysine demethylase 1A): involved in, IEA

Further genes annotated to more specific terms (6):
ATAD5, CD44, CD74, MARCHF7, SIRT1, ZNF385A
